microRNA set: Theria
Species: Rattus norvegicus
Database: miEAA, MirGeneDB node family precursor

microRNAs (6):
rno-mir-325, rno-mir-340-1, rno-mir-340-2, rno-mir-483, rno-mir-671, rno-mir-675
